Organism: Caenorhabditis elegans
Source: WormBase phenotype annotations

Genes whose perturbation gives this phenotype (7):
- evl-23: (allele) WB:WBVar00000196
- evl-13: (allele) WB:WBVar00000197
- evl-24: (allele) WB:WBVar00000211
- let-418 (Protein let-418): (allele) WB:WBVar00000202
- evl-12: (allele) WB:WBVar00000199
- evl-3: (allele) WB:WBVar00000189
- apc-1 (Anaphase-promoting complex subunit 1): (allele) WB:WBVar00000194

Phenotype: no uterine cavity
Animals lack the inner space of the uterus through which the fertilized egg passes on its way out of the nematode via the vulva (Wormatlas).
Identifier: WBPhenotype:0000376
Parent terms: is a uterus morphology variant
